CLDN11
Homo sapiens, Harmonizome dataset Pathway Commons Protein-Protein Interactions

claudin 11. This gene encodes a member of the claudin family. Claudins are integral membrane proteins and components of tight junction strands. Tight junction strands serve as a physical barrier to prevent solutes and water from passing freely through the paracellular space between epithelial or endothelial cell sheets, and also play critical roles in maintaining cell polarity and signal transductions. The protein encoded by this gene is a major component of central nervous system (CNS) myelin and plays an important role in regulating proliferation and migration of oligodendrocytes. Mouse studies showed that the gene deficiency results in deafness and loss of the Sertoli cell epithelial phenotype in the testis. This protein is a tight junction protein at the human blood-testis barrier (BTB), and the BTB disruption is related to a dysfunction of this gene. Alternatively spliced transcript variants encoding different isoforms have been identified.[provided by RefSeq, Aug 2010] (NCBI Entrez Gene Database, 5010)

Link: http://www.ncbi.nlm.nih.gov/gene/5010
Set type: interacting protein
Association: protein-protein associations from low-throughput or high-throughput protein-protein interaction data
Measurement: association by data aggregation

Genes (3):
ITGB1 TSPAN3 TSPAN4
